GO term: COPII vesicle coat assembly
Species: Aspergillus nidulans FGSC A4
Database: Gene Ontology annotations
Description: The addition of COPII proteins and adaptor proteins to ER membranes during the formation of transport vesicles, forming a vesicle coat.
Identifier: GO:0048208
Synonyms: COPII coating of ER-derived vesicle; COPII vesicle coat formation; COPII vesicle coating
Parent terms: is a vesicle coat assembly; is a protein-containing complex assembly; part of COPII-coated vesicle budding
Aspect: biological process
Evidence codes: IBA biological aspect of ancestor; IEA electronic annotation

Genes annotated directly (2):
- sar1 (Arf family GTPase sarA): involved in, IBA; IEA
- ANIA_11127 (uncharacterized protein): involved in, IBA
